Organism: Homo sapiens
Source: Harmonizome dataset InterPro Predicted Protein Domain Annotations
Set type: protein domain
Association: protein-protein domain associations by sequence similarity to domain signatures
Measurement: association by computational motif search

Genes (18):
ADCY3 GUCY2F ADCY5 GUCY2C ADCY4 ADCY1 ADCY7 GUCY2D NPR2 NPR1 GUCY1B1 ADCY8 GUCY1A1 ADCY10 GUCY1A2 ADCY9 ADCY2 ADCY6

Gene list: Nucleotide cyclase
Link: https://www.ebi.ac.uk/interpro/entry/IPR029787
